GO term: taurine:sodium symporter activity
Species: Xenopus tropicalis
Database: Gene Ontology annotations
Description: Enables the transfer of a solute or solutes from one side of a membrane to the other according to the reaction: taurine(out) + Na+(out) = taurine(in) + Na+(in).
Identifier: GO:0005369
Parent terms: is a organic acid:sodium symporter activity; is a taurine transmembrane transporter activity
Aspect: molecular function
Evidence codes: IBA biological aspect of ancestor; IEA electronic annotation

Genes annotated directly (1):
- slc6a6 (solute carrier family 6 member 6): enables, IEA; IBA
